# KCNK13

Organism: Homo sapiens
Source: miEAA, miRTarBase mature

microRNAs (2):
hsa-miR-7-5p, hsa-miR-1260b
